# ATP export (GO:1904669)

Organism: Saccharomyces cerevisiae
Source: YeastEnrichr library GO Biological Process 2018
Set type: genes annotated to a Gene Ontology biological process

Genes (17):
- BRO1 (Bro1p)
- BUL1 (ubiquitin-ubiquitin ligase BUL1)
- DID4 (ESCRT-III subunit protein DID4)
- DOA4 (ubiquitin-specific protease DOA4)
- HSE1 (ESCRT-0 subunit protein HSE1)
- LTV1 (ribosome biogenesis protein LTV1)
- MVB12 (ubiquitin-binding ESCRT-I subunit protein MVB12)
- SNF7 (ESCRT-III subunit protein SNF7)
- SNF8 (ESCRT-II subunit protein SNF8)
- SRN2 (ESCRT-I subunit protein SRN2)
- STP22 (ubiquitin-binding ESCRT-I subunit protein STP22)
- VPS20 (ESCRT-III subunit protein VPS20)
- VPS24 (ESCRT-III subunit protein VPS24)
- VPS25 (ESCRT-II subunit protein VPS25)
- VPS27 (ESCRT-0 subunit protein VPS27)
- VPS28 (ESCRT-I subunit protein VPS28)
- VPS36 (ESCRT-II subunit protein VPS36)
